# muscle cell differentiation

Organism: Homo sapiens
Source: Harmonizome dataset GO Biological Process Annotations 2023
Set type: biological process
Association: gene-biological process associations from curated gene annotations
Measurement: association by literature curation

The process in which a relatively unspecialized cell acquires specialized features of a muscle cell. (Gene Ontology, GO_0042692)

Genes (38):
ACTN1, ACTN2, ACTN3, ACTN4, CHRNB1, DMD, DUSP29, FBXO40, GATA6, GLMN, HDGFL2, HEY2, KDM1A, LBX2, MEF2C, MEGF10, MRTFA, MRTFB, MTLN, MYF5, MYF6, MYOCD, MYOD1, MYOG, NINJ1,
POPDC1, POPDC2, POPDC3, RORA, SEMA4C, SGCZ, SPEG, SYNE1, TBX1, TBX18, TMEM204, WNT5B, ZNHIT1

Link: http://amigo.geneontology.org/amigo/term/GO_0042692
